hereditary spastic paraplegia 93
Saccharomyces cerevisiae S288C, Alliance of Genome Resources disease annotations

A hereditary spastic paraplegia that has material basis in homozygous or compound heterozygous mutation in the NFU1 gene on chromosome 2p13.

Identifier: DOID:0070645
Synonyms: autosomal recessive spastic paraplegia 93; SPG93
Parent terms: is a autosomal recessive disease; is a hereditary spastic paraplegia
Evidence codes: IEA electronic annotation

Associated genes (1):
- NFU1 (Nfu1p): implicated via orthology, IEA based on NFU1 (Hsa)
